Organism: Caenorhabditis elegans
Source: Gene Ontology annotations
Aspect: molecular function
Evidence codes: IBA biological aspect of ancestor; IEA electronic annotation

Genes annotated directly: enables, IEA (10):
- nhx-1 (Sodium/hydrogen exchanger)
- F41E7.2 (Cation/H+ exchanger transmembrane domain-containing protein)
- nhx-3
- nhx-5 (Sodium/hydrogen exchanger)
- slc-9B.2 (Cation/H+ exchanger transmembrane domain-containing protein)
- nhx-9
- slc-9B.1 (Cation/H+ exchanger transmembrane domain-containing protein)
- nhx-6 (Sodium/hydrogen exchanger)
- nhx-2 (Na(+)/H(+) exchanger protein 2)
- pbo-4 (Na(+)/H(+) exchanger protein 7)

Genes annotated directly: enables, IBA (6):
- bus-12 (uncharacterized protein)
- nstp-10 (GDP-fucose transporter;Sugar phosphate transporter domain-containing protein)
- nstp-9 (Sugar phosphate transporter domain-containing protein)
- slc-25A42 (Mitochondrial coenzyme A transporter SLC25A42)
- sqv-7 (UDP-sugar transporter sqv-7)
- Y47G6A.7 (Sugar phosphate transporter domain-containing protein)

Further genes annotated to more specific terms (27):
ncx-2 F25B4.7 ncx-4 C47E12.2 ant-1.2 R07E3.4 ncx-8 vpat-1 ncx-7 ant-1.4 M02D8.3 ncx-9 dif-1 ncx-6 ncx-5 C42C1.19 abts-1 ncx-3 cat-1 misc-1 abts-3 F47B8.10 ant-1.1 ncx-10 abts-2
unc-17 ant-1.3

GO term: antiporter activity
Enables the active transport of a solute across a membrane by a mechanism whereby two or more species are transported in opposite directions in a tightly coupled process not directly linked to a form of energy other than chemiosmotic energy. The reaction is: solute A(out) + solute B(in) = solute A(in) + solute B(out).
Identifier: GO:0015297
Synonyms: countertransporter activity; exchange transporter activity; solute:solute antiporter activity
Parent terms: is a secondary active transmembrane transporter activity
Child terms with annotated genes: acetylcholine:proton antiporter activity (1); solute:inorganic anion antiporter activity (5); ATP:ADP antiporter activity (8); monoamine:proton antiporter activity (3); oxoglutarate:malate antiporter activity (1); metal cation:monoatomic cation antiporter activity (17)
